Relations of Homo sapiens DLG1 in MSigDB transcription factor motif sets, through Pathway Commons

DLG1 has its expression controlled by HNF1A; IRF1; IRF2; LMO2; TCF3.